# vitiligo

Organism: Mus musculus
Source: Rat Genome Database disease ontology annotations
Evidence codes: IEP expression pattern; IMP mutant phenotype; ISO sequence orthology

An autoimmune disease that causes depigmentation of patches of skin resulting from loss of function or death of melanoctyes.

Genes annotated directly (51):
- Clu (clusterin): IEP PMID:7558712
- Tnf (tumor necrosis factor): ISO PMID:16911396; ISO from CTD PMID:28836394
- Casp7 (caspase 7): ISO from CTD PMID:22561518
- H2-Aa (histocompatibility 2, class II antigen A, alpha): susceptibility, ISO PMID:16409268
- Nfe2l2 (nuclear factor, erythroid derived 2, like 2): ISO from CTD PMID:28836394
- Ccr6 (C-C motif chemokine receptor 6): ISO from CTD PMID:20526340
- Il13 (interleukin 13): treatment, ISO PMID:23680073
- Mbl2 (mannose-binding lectin (protein C) 2): susceptibility, ISO PMID:17337399
- Esr1 (estrogen receptor 1 (alpha)): susceptibility, ISO PMID:15381239
- Ifng (interferon gamma): onset, ISO PMID:23777204 | susceptibility, ISO PMID:23777204
- Ifih1 (interferon induced with helicase C domain 1): ISO from CTD PMID:22561518
- Cd80 (CD80 antigen): ISO from CTD PMID:22561518
- Sh2b3 (SH2B adaptor protein 3): ISO from CTD PMID:22561518
- Col17a1 (collagen, type XVII, alpha 1): ISO from ClinVar PMID:25741868
- H2-Ab1 (histocompatibility 2, class II antigen A, beta 1): ISO PMID:16420246 | susceptibility, ISO PMID:9653015
- Cd44 (CD44 antigen): ISO from CTD PMID:22561518
- Rnaseh2a (ribonuclease H2, large subunit): ISO from ClinVar PMID:17846997
- Tyr (tyrosinase): ISO PMID:22834951 | severity, ISO PMID:8697641
- Clnk (cytokine-dependent hematopoietic cell linker): ISO from CTD PMID:22561518
- Ptpn22 (protein tyrosine phosphatase, non-receptor type 22 (lymphoid)): ISO PMID:16015369; ISO PMID:18426414
- Kdm6a (lysine (K)-specific demethylase 6A): ISO from ClinVar
- Tlr2 (toll-like receptor 2): susceptibility, ISO PMID:22429552
- Mc1r (melanocortin 1 receptor): ISO from CTD PMID:22561518
- Nfkb2 (nuclear factor of kappa light polypeptide gene enhancer in B cells 2, p49/p100): ISO from ClinVar PMID:25741868
- Sla (src-like adaptor): ISO from CTD PMID:22561518
- Pik3r1 (phosphoinositide-3-kinase regulatory subunit 1): ISO from CTD PMID:28836394
- Comt (catechol-O-methyltransferase): ISO PMID:19112571
- Nlrp1a (NLR family, pyrin domain containing 1A): ISO from OMIM; ISO from ClinVar PMID:25741868
- Foxd3 (forkhead box D3): susceptibility, ISO from OMIM
- Vdr (vitamin D (1,25-dihydroxyvitamin D3) receptor): ISO PMID:22738935; ISO PMID:22762534
- C3 (complement component 3): IMP PMID:12121667
- Tgfb1 (transforming growth factor, beta 1): ISO PMID:22342018
- H2-Eb1 (histocompatibility 2, class II antigen E beta): ISO PMID:16420246 | susceptibility, ISO PMID:9653015
- Il4 (interleukin 4): ISO PMID:22342018
- Il17a (interleukin 17A): ISO PMID:22342018
- Sod2 (superoxide dismutase 2, mitochondrial): disease progression, ISO PMID:24036105
- Il1a (interleukin 1 alpha): ISO PMID:16911396; ISO from CTD PMID:28836394
- Ikzf4 (IKAROS family zinc finger 4): ISO from CTD PMID:22561518
- Apoe (apolipoprotein E): ISO from ClinVar PMID:25741868
- Tob2 (transducer of ERBB2, 2): ISO from CTD PMID:22561518
- Foxp1 (forkhead box P1): ISO from CTD PMID:20526340
- Tlr4 (toll-like receptor 4): susceptibility, ISO PMID:22429552
- Cat (catalase): ISO PMID:19439879 | susceptibility, ISO PMID:20613769
- Psmb9 (proteasome (prosome, macropain) subunit, beta type 9 (large multifunctional peptidase 2)): ISO PMID:14551602
- Gm25541 (predicted gene, 25541): ISO from ClinVar PMID:25741868
- Hspa1a (heat shock protein family A (Hsp70) member 1A): treatment, ISO PMID:23447019
- Hgf (hepatocyte growth factor): treatment, ISO PMID:16117796
- Il2 (interleukin 2): ISO PMID:22342018
- C4a (complement C4A): ISO PMID:21943165
- Ctla4 (cytotoxic T-lymphocyte-associated protein 4): ISO PMID:15649153 | susceptibility, ISO PMID:19129082; ISO PMID:21794098
- Bach2 (BTB and CNC homology, basic leucine zipper transcription factor 2): ISO from CTD PMID:22561518

Shown not to apply (6):
- Cat : no association, ISO PMID:23868633
- Comt : no association, ISO PMID:24915010
- Ctla4 : no association, ISO PMID:18200060
- Esr1 : no association, ISO PMID:15381239
- Mbl2 : no association, ISO PMID:19416237
- Vdr : no association, ISO PMID:22762534

Further genes annotated to more specific terms (1):
Dstyk

Identifier: DOID:12306
Synonyms: SLEV1; vitiligo-related systemic lupus erythematosus; VTLG
Parent terms: is a autoimmune disease of skin and connective tissue; is a Hypopigmentation
Child terms with annotated genes: hereditary spastic paraplegia 23 (1)
